Organism: Mus musculus
Source: miEAA, miRPathDB GO Biological process mature

microRNAs (4):
- mmu-miR-142a-5p
- mmu-miR-503-5p
- mmu-miR-1949
- mmu-miR-3062-5p

microRNA set: cell morphogenesis involved in differentiation
